Organism: Homo sapiens
Source: Rat Genome Database disease ontology annotations
Evidence codes: EXP inferred from experiment; IAGP association of genotype and phenotype

Genes annotated directly (1):
- CTSB (cathepsin B): EXP from CTD; IAGP from OMIM; IAGP from ClinVar PMID:25741868; 1 more

Disease: Keratolytic Winter Erythema
Identifier: DOID:9003833
Synonyms: Erythrokeratolysis hiemalis ichthyosis; KWE; Oudtshoorn skin; Oudtshoorn skin disease
Parent terms: is a keratosis; is a Erythema; is a Genetic Skin Diseases
